Gene list: Cleidocranial Dysplasia
Species: Homo sapiens
Database: Harmonizome dataset DisGeNET Gene-Disease Associations
Description: An osteochondrodysplasia that has_material_basis_in mutations in the RUNX2 gene which results_in undeveloped or absent located_in clavicle along with delayed closing of fontanels in the located_in skull. (Human Disease Ontology, DOID_13994)
Link: https://www.disgenet.org/browser/0/1/0/C0008928
Set type: disease
Association: gene-disease associations curated from genetic association studies
Measurement: genetic association by data aggregation from genome-wide association and other genetic association studies

Genes (47):
ADAMTS13, ALDH2, BMP6, CBLL2, CEBPB, CREBBP, DRC5, DSPP, EIF4E, ELANE, FGFR1, IBSP, IGFBP2, IL17A, LMNA, MSX2, MUL1, MYC, MYL3, NELL1, OPN1LW, PAG1, PCBP4, PHGDH, PIN1,
POU5F1, PRKAA1, PRKAA2, PRKAB1, PRKN, RNF146, RPTOR, RUNX1, RUNX2, RYR1, SCN5A, SIRT1, SLC22A3, SLC26A3, SOX9, STK11, TBX1, TCF7, TNFRSF11A, TNFRSF11B, TNFSF11, TNNI3K
